regulation of striated muscle contraction (GO:0006942)
Mus musculus, miEAA, GO Annotations indirect mature

microRNAs (6):
- mmu-miR-24-3p
- mmu-miR-26a-5p
- mmu-miR-425-5p
- mmu-miR-541-5p
- mmu-miR-712-5p
- mmu-miR-9-5p
